ARHGAP5-AS1
Homo sapiens, Enrichr library lncHUB lncRNA Co-Expression

Set type: genes whose expression correlates most with the named gene across public RNA-seq samples
Resource: https://amp.pharm.mssm.edu/lnchub/

Genes (100):
ST3GAL4, TECPR2, PMEL, SLC45A2, TYRO3, ARHGAP5, PLOD3, TMEM229B, DEF8, ARL2-SNX15, PPT2, LGI3, MDGA2, POMT2, ALX1, MITF, CLCN7, AP1S2, SLC24A5, BIN3, PPT2-EGFL8, LZTS1, NRG3, IPO13, ST3GAL6,
TRIM51, ARL2, PIGY, C10orf90, PHLDA1, SHISA4, GNG7, RILPL1, IGSF11, GPR137B, MYO10, EIF2B2, RGS20, SLC3A2, CHCHD6, PFKM, LURAP1, MOK, AGPAT1, CAPN3, MAP1LC3B2, SDC3, ARHGEF40, ADCK1, FNTB,
MIA-RAB4B, STK32A, FARP2, BFSP1, CORO2B, FLYWCH1, EXTL1, SLC6A15, EDNRB, ANKRD54, PKNOX2, ADGRG1, MYEF2, VAT1, CA14, SERPINE2, CD63, CDK2, CENPBD1P, PRAMEF13, MMP17, CHURC1-FNTB, S100B, FBXO7, CDH19,
MYO5A, GPR143, FOXD3, RENBP, VPS33B, ETV5, SNCA, RGS12, PIR, MIA, AKAP6, ATP6V1D, ZFYVE1, BBS5, P2RX6, CABLES1, MLANA, SOX10, NSG1, TMEM117, SH3TC2, PAX3, TMCC2, RAB38, FAM209A
